# hypereosinophilic syndrome

Organism: Homo sapiens
Source: Rat Genome Database disease ontology annotations
Evidence codes: EXP inferred from experiment; IAGP association of genotype and phenotype

A leukocyte disease that is characterized by high numbers of eosinophils which over time enter various tissues, eventually damaging organs.

Genes annotated directly (4):
- TNFSF8 (TNF superfamily member 8): EXP from CTD PMID:8896393
- FIP1L1 (factor interacting with PAPOLA and CPSF1): EXP from CTD PMID:16778211
- PDGFRA (platelet derived growth factor receptor alpha): EXP from CTD PMID:16778211; IAGP from ClinVar; IAGP from OMIM; 5 more
- F5 (coagulation factor V): IAGP PMID:15026880

Further genes annotated to more specific terms (26):
- ADAM8 (ADAM metallopeptidase domain 8)
- C3 (complement C3)
- CCL1 (C-C motif chemokine ligand 1)
- CCL11 (C-C motif chemokine ligand 11)
- CCL17 (C-C motif chemokine ligand 17)
- CCL2 (C-C motif chemokine ligand 2)
- CCR3 (C-C motif chemokine receptor 3)
- CD44 (CD44 molecule (IN blood group))
- CXCL10 (C-X-C motif chemokine ligand 10)
- CXCL9 (C-X-C motif chemokine ligand 9)
- EPAS1 (endothelial PAS domain protein 1)
- HLA-DQA1 (major histocompatibility complex, class II, DQ alpha 1)
- HLA-DRB1 (major histocompatibility complex, class II, DR beta 1)
- IGHE (immunoglobulin heavy constant epsilon)
- IL10 (interleukin 10)
- IL13 (interleukin 13)
- IL1RN (interleukin 1 receptor antagonist)
- IL5 (interleukin 5)
- ITGB2 (integrin subunit beta 2)
- MYD88 (MYD88 innate immune signal transduction adaptor)
- NOS2 (nitric oxide synthase 2)
- NOS3 (nitric oxide synthase 3)
- PDGFRB (platelet derived growth factor receptor beta)
- PTGDR2 (prostaglandin D2 receptor 2)
- SCGB1A1 (secretoglobin family 1A member 1)
- TBXA2R (thromboxane A2 receptor)

Identifier: DOID:999
Synonyms: eosinophilic leukemia; Eosinophilic Leukemias; eosinophilic leukocytosis; HES; Hypereosinophilic Syndromes; Loeffler's endocarditis
Parent terms: is a syndrome; is a Eosinophilia
Child terms with annotated genes: myeloproliferative disorder with eosinophilia (1); Pdgfra-Associated Chronic Eosinophilic Leukemia (2); pulmonary eosinophilia (23); eosinophilia-myalgia syndrome (2)
